# autophagy

Organism: Homo sapiens
Source: Gene Ontology annotations
Aspect: biological process
Evidence codes: IBA biological aspect of ancestor; IDA direct assay; IEA electronic annotation; IEP expression pattern; IGI genetic interaction; IMP mutant phenotype; ISS sequence or structural similarity; NAS non-traceable author statement; TAS traceable author statement

The cellular catabolic process in which cells digest cellular materials, such as organelles and other macromolecular constituents, or non-self materials such as intracellular pathogens. Autophagy serves to provide essential nutrients under conditions of cellular stress; or can remodel intracellular structures during cell differentiation.

Genes annotated directly (64):
- FTL (ferritin light chain): involved in, NAS PMID:38714719
- CHMP2A (charged multivesicular body protein 2A): involved in, IMP PMID:17984323
- TRAPPC4 (trafficking protein particle complex subunit 4): involved in, IMP PMID:31794024
- VPS51 (VPS51 subunit of GARP complex): involved in, IMP PMID:20685960
- ATG5 (autophagy related 5): involved in, IMP PMID:26812546; IGI with ATG7 (part of cellular response to virus) PMID:28389568; IEA; ISS
- SQSTM1 (sequestosome 1): involved in, IMP PMID:17580304; TAS PMID:19816510; IDA PMID:20452972; IEA
- C9orf72 (C9orf72-SMCR8 complex subunit): involved in, IMP PMID:24549040
- RAB1A (RAB1A, member RAS oncogene family): involved in, IMP PMID:22939626
- CHMP1A (charged multivesicular body protein 1A): involved in, IMP PMID:17984323
- TRIM5 (tripartite motif containing 5): involved in, IDA PMID:25127057
- CHMP6 (charged multivesicular body protein 6): involved in, IMP PMID:17984323
- RAB24 (RAB24, member RAS oncogene family): involved in, ISS; IEA
- NRBF2 (nuclear receptor binding factor 2): involved in, IMP PMID:24785657; IEA; IBA
- ULK1 (unc-51 like autophagy activating kinase 1): involved in, IMP PMID:17595159; IDA PMID:18936157; IDA PMID:25891078; IGI with ULK2 (part of cellular response to virus) PMID:28389568; 2 more
- CHMP1B (charged multivesicular body protein 1B): involved in, IMP PMID:17984323
- WIPI1 (WD repeat domain, phosphoinositide interacting 1): involved in, IEP PMID:15602573; IEP PMID:17618624
- TECPR1 (tectonin beta-propeller repeat containing 1): involved in, IDA PMID:21575909
- CHMP4C (charged multivesicular body protein 4C): involved in, IMP PMID:17984323
- C19orf12 (chromosome 19 open reading frame 12): involved in, IMP PMID:26136767
- ULK2 (unc-51 like autophagy activating kinase 2): involved in, IDA PMID:18936157; IGI with ULK1 (part of cellular response to virus) PMID:28389568; IEA
- ULK3 (unc-51 like kinase 3): involved in, TAS PMID:19279323; IEA
- S100A9 (S100 calcium binding protein A9): involved in, IDA PMID:19935772
- NCOA4 (nuclear receptor coactivator 4): involved in, NAS PMID:38714719
- TRIM17 (tripartite motif containing 17): involved in, IDA PMID:25127057
- ANXA7 (annexin A7): involved in, IMP PMID:24007983
- BECN1 (beclin 1): acts upstream of or within, IMP PMID:28747345 | involved in, IMP PMID:23184933; IDA PMID:23629966; IMP PMID:24056303; IDA PMID:25891078; 1 more
- ATG10 (autophagy related 10): involved in, IMP PMID:15657430; IMP (part of ER overload response) PMID:17256008; IMP PMID:17256008
- RB1CC1 (RB1 inducible coiled-coil 1): involved in, ISS; IEA
- ATP13A2 (ATPase cation transporting 13A2): involved in, IMP PMID:27278822; IEA
- ATG4C (autophagy related 4C cysteine peptidase): involved in, IDA PMID:30661429
- CHMP7 (charged multivesicular body protein 7): involved in, IMP PMID:17984323
- GABARAPL2 (GABA type A receptor associated protein like 2): involved in, NAS PMID:12507496
- STING1 (stimulator of interferon response cGAMP interactor 1): involved in, NAS PMID:40861013
- UVRAG (UV radiation resistance associated): involved in, IMP PMID:24056303; IEA
- FTH1 (ferritin heavy chain 1): involved in, NAS PMID:38714719
- NPC1 (NPC intracellular cholesterol transporter 1): acts upstream of or within, IGI with MAPT PMID:19074461
- VPS4A (vacuolar protein sorting 4 homolog A): involved in, NAS PMID:17428789
- CHMP3 (charged multivesicular body protein 3): involved in, IMP PMID:17984323
- VPS13A (vacuolar protein sorting 13 homolog A): acts upstream of or within, IMP PMID:25996471
- ATG4B (autophagy related 4B cysteine peptidase): involved in, IDA PMID:18387192; IDA PMID:26378241; IDA PMID:27527864; IDA PMID:28821708
- MAP1S (microtubule associated protein 1S): involved in, TAS PMID:21262964
- MAP1LC3B (microtubule associated protein 1 light chain 3 beta): involved in, IDA PMID:23629966
- ATG7 (autophagy related 7): acts upstream of or within, IMP PMID:25327288 | involved in, IMP PMID:20543840; IMP PMID:24681637; IGI with ATG5 (part of cellular response to virus) PMID:28389568; ISS; 1 more
- CREG1 (cellular repressor of E1A stimulated genes 1): acts upstream of or within, IMP PMID:33966596
- ITGB4 (integrin subunit beta 4): involved in, IMP PMID:24007983
- VTI1A (vesicle transport through interaction with t-SNAREs 1A): involved in, IMP PMID:24095276
- GBA1 (glucosylceramidase beta 1): involved in, IMP PMID:27378698; IEA
- CHMP5 (charged multivesicular body protein 5): involved in, IMP PMID:17984323
- CHMP2B (charged multivesicular body protein 2B): involved in, TAS PMID:17683935; IMP PMID:17984323; TAS PMID:21118109; TAS PMID:24095276
- CHMP4B (charged multivesicular body protein 4B): involved in, IMP PMID:17984323; TAS PMID:21118109; IMP PMID:24095276
- TBC1D5 (TBC1 domain family member 5): involved in, IDA PMID:22354992
- BECN2 (beclin 2): acts upstream of or within, IMP PMID:23954414 | involved in, IMP PMID:23954414; IEA
- VPS39 (VPS39 subunit of HOPS complex): involved in, IMP PMID:24554770
- ATG4A (autophagy related 4A cysteine peptidase): involved in, IDA PMID:30661429
- TP53 (tumor protein p53): involved in, IMP PMID:23629966
- PIK3C3 (phosphatidylinositol 3-kinase catalytic subunit type 3): acts upstream of or within, IMP PMID:25327288
- VPS4B (vacuolar protein sorting 4 homolog B): involved in, NAS PMID:17428789
- CHMP4A (charged multivesicular body protein 4A): involved in, IMP PMID:17984323
- WDR45 (WD repeat domain 45): involved in, IMP PMID:23435086
- ATG4D (autophagy related 4D cysteine peptidase): involved in, IDA PMID:30661429
- SYT11 (synaptotagmin 11): involved in, IMP PMID:27278822; IEA
- VCP (valosin containing protein): involved in, IMP PMID:20104022; IMP PMID:25125609
- S100A8 (S100 calcium binding protein A8): involved in, IDA PMID:19935772
- DNM2 (dynamin 2): involved in, IMP PMID:29437695; IDA PMID:32315611

Genes annotated directly: involved in, IEA (19):
- ATG13 (autophagy related 13)
- MAP1LC3C (microtubule associated protein 1 light chain 3 gamma)
- LAMP2 (lysosome associated membrane protein 2)
- ATG9A (autophagy related 9A)
- SCARB2 (scavenger receptor class B member 2)
- ATG3 (autophagy related 3)
- ATG14 (autophagy related 14)
- ATG2B (autophagy related 2B)
- ATG9B (autophagy related 9B)
- ARSB (arylsulfatase B)
- VMP1 (vacuole membrane protein 1)
- ATG101 (autophagy related 101)
- ATG12 (autophagy related 12)
- ATG2A (autophagy related 2A)
- AMBRA1 (autophagy and beclin 1 regulator 1)
- BCAS3 (BCAS3 microtubule associated cell migration factor)
- INHBA (inhibin subunit beta A)
- MAP1LC3A (microtubule associated protein 1 light chain 3 alpha)
- DRD2 (dopamine receptor D2)

Shown not to apply (1):
- ATG16L2 (autophagy related 16 like 2): involved in, ISS

Complexes and other annotated entities (4):
- Autophagic ferritin degradation complex: involved in, NAS PMID:38714719
- ESCRT-III complex: involved in, IMP PMID:17984323
- STING complex: involved in, NAS PMID:40861013
- VPS4A/B complex: involved in, NAS PMID:17428789

Further genes annotated to more specific terms (171):
VTA1, PIK3R4, VPS37D, YKT6, GAA, RUBCNL, PACS2, ARHGAP26, RAB19, RIMOC1, STX17, PDCD6IP, UBQLN1, NIPSNAP3B, PLAA, MVB12A, RAB33B, RETREG1, CLEC16A, TP53INP1, ATM, TOM1, FBXL4, MARK2, SEC22B,
IRGQ, RNF213, TP53INP2, TBK1, GABARAPL1, NIPSNAP1, PHB2, TRAF6, SPART, ZNF418, EPG5, PDZD8, VPS11, SRC, CCPG1, RAB2B, PINK1, WDR81, RAB7A, RAB2A, ATP6V0A1, CHMP4BP1, SPG11, CLN3, STUB1,
VPS16, WDFY3, PLEKHM1, OPTN, SEC62, UFC1, ABI2, PEX2, CALCOCO2, VPS25, DNAJC16, FUNDC1, LGALS8, ATP2A2, ARMC3, RAB3GAP2, CDKN2A, CALM1, BAG3, NIPSNAP2, HGS, RAB1B, PIP4K2A, VPS36, STBD1,
GABARAP, SPATA33, MTMR14, WDR45B, NIPSNAP3A, RUFY4, PEX5, MTMR3, RAB1C, TMEM41B, MFN2, WIPI2, STAM, AP4M1, VPS13C, ACBD5, UFM1, TSG101, SNX30, ATP6V0A4, PGAM5, VAMP7, ATG16L1, PIP4K2B, TRIM32,
CTSK, SMURF1, VPS37C, ELAPOR1, RTN3, HDAC6, FBXO7, UBA5, TCIRG1, VAMP8, AFG2B, IRGM, NBR1, HDAC10, SNX14, OGT, ATP6V0A2, EI24, RAB39A, RAB43, STAM2, DDRGK1, HSPA8, PRKN, ELAVL1,
STX4, EIF2S1, VPS28, MFSD8, CISD2, RAB23, VPS37A, BNIP3, VPS37B, STX12, TMEM74, RETREG3, VPS13D, CLU, RETREG2, SPATA18, UBXN6, SNAP47, SNF8, SNX7, VPS18, TIMM23, PJVK, YOD1, UBAC2,
ARL8B, MAP1LC3B2, VTI1B, AUP1, LRBA, HSP90AA1, UFL1, KLHL3, SNAP29, UBQLN2, FUNDC2, RAB33A, VPS41, EMC6, ZFYVE1, TEX264, USP30, ZFYVE26, GABARAPL3, VPS33A, ARFIP2

Identifier: GO:0006914
Parent terms: is a catabolic process; is a process utilizing autophagic mechanism
Child terms with annotated genes: autophagy of mitochondrion (69); macroautophagy (217); microautophagy (22); autophagy of peroxisome (16); chaperone-mediated autophagy (7); protein targeting to vacuole involved in autophagy (7); crinophagy (1)
